Organism: Homo sapiens
Source: ChEA3, Enrichr query co-occurrence library
Content: the 300 genes that most often appear with the factor in gene lists submitted for enrichment analysis

Co-occurring genes (298):
HOXA5, HOXA3, HOXA7, HOXA2, HOXA9, HOXA10, HOXA1, HOXA6, FOS, HOXB3, TINAGL1, EGR1, OSER1, HOXC4, HOXB2, MEIS2, DDR2, DLEC1, HOXB4, HOXB5, HOXB7, NCOA3, CXCL10, VSIG2, HOXB6,
PXDN, MECOM, HOXC6, HOXD8, EGR2, MEIS1, BHLHE40, AURKB, NFIB, ATF3, KLF4, PTP4A3, HOOK2, HHAT, GDF15, COL1A1, NR2F1, CCN1, HOXB8, HOXA11, SOCS2, LRIG1, PRDM16, SKAP2, NR2F2,
FOXC1, EBF1, HOXB9, TNC, THBS1, GATA3, EBF3, PLPPR3, FZD9, NFIX, ZBTB16, CYP1B1, FOXD1, HOOK1, FOSB, SGK1, RUNX1, PITX1, PPARG, DUSP6, FANCA, PCDHB16, PDGFRA, MLF2, DUSP12,
HOXC5, TGFBR3, TIMP3, CELSR1, MSX1, HOXA13, CPA4, DDIT4, HLX, CAV1, CCL2, IGFBP5, ANGPTL4, PITX2, GATA6, JUN, FOSL2, NR5A2, TBX3, NFIA, PDK4, MYLK, SYNPO, TBX2, RSPO3,
FLNC, ID3, IRX3, H19, HOXC8, LIFR, ZFHX3, ADGRA2, SERPINB8, RGS2, AKAP12, EGFR, LGALS12, HOXC9, CCN2, HOXD10, EVX1, IGFBP6, HOXC10, ACTA2, TXNIP, SIM2, ADM, FOXA1, MAFB,
G0S2, COL5A1, HOXD3, LPAR1, BACH2, TAGLN, TGFBI, CDKN1A, WNT5A, ASIC2, ERRFI1, CYP26B1, GATA2, MGLL, CXCL12, CAVIN1, SOX9, DLK1, TNS1, MYL9, ALDH1A3, MRTFA, FN1, SNAI1, SLC6A2,
IGFBP3, ADAMTS1, SMIM29, NPPC, ID1, ID4, MME, FMO4, CEBPD, SYNM, PTGER4, EPAS1, HOXD4, FOXO1, CXCL2, SMAD3, PXMP2, FOXF2, FST, EGR3, SPRY4, TGFB2, CAVIN2, MN1, PTGS2,
CNTN1, CXXC1, GATD3, PRRX1, HAND2, BCL11A, NPRL3, NGFR, SOCS3, PROX1, KIT, C1QTNF1, WT1, RUNX1T1, CCND2, SOX4, PFKFB3, CEBPB, DHRS3, ETS1, NRN1, PRICKLE1, SMAD7, CXCR4, ZEB2,
HEY1, FGFR1, PRDM1, TWIST1, EDN1, IER3, ADRB2, IRF8, LIF, LOXL2, NRP1, KIF26B, HIC1, BMP4, EFNA2, EGLN3, NTRK2, POLR2D, EPHA4, SEMA3C, CD36, SFRP1, NNMT, GPX3, RHOB,
ALDH1A2, IGF1, ARL4C, HOXD9, FBN2, PMEPA1, GPRC5A, PTGIS, IGF2, POPDC1, FADS1, CCN4, FLI1, LEF1, SLIT2, KLF2, ADAMTS5, LTBP1, MEST, ATOH8, EMP1, SPRY1, CHST11, DPYSL3, GADD45B,
BTG2, CEBPA, ANK1, EFNB2, PLAU, FOSL1, PTX3, CDKN2A, CAMK2N1, POLR1G, EEF1A2, FHL2, POSTN, CDKN1C, DPYSL2, NNAT, CACNA1A, NUPR1, SLIT1, FLRT2, JAG1, LIMCH1, TSHZ3, OSR2, ZFP36L2,
SGK3, GFRA1, HOXD11, FOXQ1, DPP4, CXCL3, GNG11, IRS2, SMAD6, VDR, JUNB, MMP9, CDKN2C, EFEMP1, STC2, SIX1, ANXA1, CREB5, BHLHE41, PKN1, CNN1, TNFAIP3, RAPGEF3

Transcription factor: HOXA4 (homeobox A4)
